positive regulation of hydrolase activity (GO:0051345)
Caenorhabditis elegans, WormEnrichr library GO Biological Process AutoRIF

Set type: genes linked to the term through PubMed papers that mention both

Genes (24):
- C07E3.9 (Phospholipase A2)
- catp-6 (Cation-transporting ATPase 13A3;Cation-transporting P-type ATPase N-terminal domain-containing protein;putative cation-transporting ATPase catp-6)
- ccf-1 (CCR4-NOT transcription complex subunit 7)
- daf-16 (Forkhead box protein O)
- daf-2 (Insulin-like receptor subunit beta;Protein kinase domain-containing protein;receptor protein-tyrosine kinase)
- dyn-1 (Dynamin)
- emb-4 (AAA_12 domain-containing protein;DNA2/NAM7 helicase-like C-terminal domain-containing protein;Intron-binding protein aquarius)
- F15E6.3 (Glycine-rich cell wall structural protein)
- gem-1 (MFS domain-containing protein)
- gld-1 (Female germline-specific tumor suppressor gld-1)
- gld-2 (Poly(A) RNA polymerase gld-2;polynucleotide adenylyltransferase)
- gon-2 (LSDAT_euk domain-containing protein;Transient receptor potential channel)
- let-23 (Receptor tyrosine-protein kinase let-23;receptor protein-tyrosine kinase)
- let-60 (Ras protein let-60)
- lgg-1 (Protein lgg-1)
- lin-1 (ETS domain-containing protein)
- lin-12 (lin-12/Notch intracellular domain)
- lst-4 (PX domain-containing protein;Sorting nexin lst-4)
- mpk-1 (Mitogen-activated protein kinase mpk-1)
- nhr-49 (NR LBD domain-containing protein;Nuclear hormone receptor family member nhr-49)
- pah-1 (Phenylalanine-4-hydroxylase)
- pdhk-2 (putative)
- rab-5 (small monomeric GTPase)
- vps-34 (Phosphatidylinositol 3-kinase catalytic subunit type 3)
